# calcium-dependent protein binding

Organism: Homo sapiens
Source: Harmonizome dataset GO Molecular Function Annotations 2015
Set type: molecular function

Interacting selectively and non-covalently with any protein or protein complex (a complex of two or more proteins that may include other nonprotein molecules), in the presence of calcium. (Gene Ontology, GO_0048306)

Genes (56):
DDX5, CASQ2, GRM4, A2M, SEC31A, WFS1, ANXA2, SYT1, S100A11, S100A1, STMN2, ANXA1, DMBT1, TNNI3, ALG2, STX2, ANXA4, VAMP2, S100P, CLEC4M, CPLX2, VLDLR, RAC3, SELP, S100A4,
VPS37C, MASP1, TSG101, TNNC1, ANXA6, CHP1, TNNT3, KCNIP3, SYT6, MYO1D, PLSCR3, PDCD6IP, SYN1, SYT8, S100A6, ANXA11, STX1A, MBL2, ANXA7, SLC9A1, MASP2, VPS37B, CABP1, SNAP25, NSMF,
S100PBP, FCN2, ANXA3, S100B, RBM22, PDCD6

Link: http://amigo.geneontology.org/amigo/term/GO:0048306
